Transcription factor: UBP1 (upstream binding protein 1)
Species: Homo sapiens
Database: ChEA3 tissue library, colon
Content: genes co-expressed with the factor in samples of this tissue

Co-expressed genes (300):
USP7 FAM120A LARP4B ATP2A2 CTBP2 ZFP91 PAFAH1B1 GNB1 OSBP PHF10 ATXN1L WDR82 PRDM4 HNRNPA3 NUS1 ZDHHC5 UBE3B SMG7 MAML1 TATDN2 EFCAB14 SEPTIN8 SNX1 DCAF7 KHDRBS1
WAC IPO8 GSPT1 PPTC7 SRRM2 PAPOLA LARP1 VPS26B CS DYNC1LI2 EIF5 TSSK4 ZDHHC7 USP12 HNRNPF MT-CO1 NSD2 PITPNA PNN WDR1 RAC1 AP3D1 FBXO11 SP1 MT-ND4
ANKHD1-EIF4EBP3 HIRA SRSF4 PUM2 KDM3B ELAVL1 FMR1 YWHAH C2CD5 NFATC2IP FOXJ3 SEC16A TMEM181 PATL1 YTHDC2 TBC1D9B ZC3H7A CDV3 UPF1 CNOT6 ZNF318 TRIM25 DCAF5 GABPA DDX17
MED14 FAR1 XPO7 LSM14A NOP9 ANKRD52 SOS1 ADNP YWHAB SRSF1 RBM26 PREP ARHGEF11 SPEN STRN SEPTIN2 MAP3K7 CSNK2A2 PAK2 FAM199X RBM17 ATMIN TNRC6A MFN2 UTP14C
GNAQ FUS ZKSCAN8 KCMF1 AGPAT3 SON MBTPS1 RBM4 PRRC2B ZNF592 MIEF1 CELF1 PRP4K EIF4G1 OTUD4 SNRNP200 ATP2C1 SRSF6 ZNF664 EP400 PSME4 ZC3H11A ZCCHC14 SMG5 CUL3
CUL4A DGCR8 DDX5 PHF2 HNRNPUL2 MT-ND5 MCU CTDSP2 ABCB10 SEPHS1 OSBPL11 NT5C2 NPEPPS MAPK1 SACM1L ATAD1 MIS12 UBE2Z MT-ATP6 CAPRIN1 CASP2 HNRNPDL EI24 SYNCRIP SEC61A1
OXCT1 DAZAP1 WASHC2C DDX42 MSL1 SLC71A2 AKT1 LMNB1 ZNF24 ZNF740 ARID1A ASB1 FAM171A1 HADHA TRIM44 ATXN7L3 TRAF3 SS18L1 MT-CO3 SLTM RAVER2 UBE2G1 ADGRA3 UBE2D3 AKAP8
RAB14 DIAPH1 PRPF8 AIDA TFDP1 NCOA6 USP19 RBM25 DYNLL2 RBM15B PSMD5 CTCF GPATCH8 B4GALT5 GANAB UBN1 UBXN4 INO80 SLC25A46 CNBP MTOR ACTR2 CREBBP MT-ND2 VAPB
SMARCC1 LATS1 SETD5 POM121 PPP4R1 UBTF SHLD2 SETD2 NSD3 FNBP4 AKAP1 TMEM131 RAB1A ADD1 TOP2B RHOA EXOC7 PPP1CC STARD7 GDI2 KLHDC10 TASOR2 MDC1 CRK TAF4
DAG1 TAF5L GLUD1 SRSF2 KLHL36 NAA40 FAM156A TGOLN2 SUGP2 POGZ FLII PDE8A ITPR3 BPNT2 VPS4A PTBP1 SRSF3 HNRNPD EIF3A PRKAA1 FBH1 MACROH2A1 CDCA7 CRAMP1 WDR26
PTGFRN SLC35B3 KHSRP BRD1 RPL14 YWHAZ CLINT1 BICRAL RP11-228M15.1 MT-CYB HNRNPH1 HNRNPUL2-BSCL2 WWP1 SECISBP2 SMC1A PPP2CA TAB2 ECPAS LASP1 GALNT1 UBTD2 MED13L HTATSF1 PTPN9 USP22
TTC31 KANSL3 DDI2 ZDHHC23 HNRNPH2 RBM12 KDM2A MTMR1 HCFC1 SRCAP MSANTD2 ESD HDLBP AHCYL1 RP11-326C3.16 SMARCC2 DIDO1 BCLAF1 DLG1 PHKB MPHOSPH8 ATIC CDR2 YY1 DCAF8
